Organism: Homo sapiens
Source: miEAA, NPInter mature

microRNAs (2):
hsa-miR-129-5p, hsa-miR-342-3p

microRNA set: EXOSC1
